Organism: Rattus norvegicus
Source: Gene Ontology annotations
Aspect: molecular function
Evidence codes: IEA electronic annotation

Genes annotated directly (1):
- Gulo (gulonolactone (L-) oxidase): enables, IEA

Further genes annotated to more specific terms (3):
Aldh3a2, Hao1, Hao2

GO term: oxidoreductase activity, acting on the CH-OH group of donors, oxygen as acceptor
Catalysis of an oxidation-reduction (redox) reaction in which a CH-OH group acts as a hydrogen or electron donor and reduces an oxygen molecule.
Identifier: GO:0016899
Parent terms: is a oxidoreductase activity, acting on CH-OH group of donors
Child terms with annotated genes: D-arabinono-1,4-lactone oxidase activity (1); (S)-2-hydroxy-acid oxidase activity (2); secondary-alcohol oxidase activity (1); long-chain-alcohol oxidase activity (1); L-gulonolactone oxidase activity (1)
